Set: etv1
Organism: Homo sapiens
Source: Harmonizome dataset GeneRIF Biological Term Annotations
Set type: biological term
Association: gene-biological term associations from literature-supported statements describing functions of genes
Measurement: association by literature curation
ets variant 1. This gene encodes a member of the ETS (E twenty-six) family of transcription factors. The ETS proteins regulate many target genes that modulate biological processes like cell growth, angiogenesis, migration, proliferation and differentiation. All ETS proteins contain an ETS DNA-binding domain that binds to DNA sequences containing the consensus 5'-CGGA[AT]-3'. The protein encoded by this gene contains a conserved short acidic transactivation domain (TAD) in the N-terminal region, in addition to the ETS DNA-binding domain in the C-terminal region. This gene is involved in chromosomal translocations, which result in multiple fusion proteins including EWS-ETV1 in Erwing sarcoma and at least 10 ETV1 partners (see PMID: 19657377, Table 1) in prostate cancer. In addition to chromosomal rearrangement, this gene is overexpressed in prostate cancer, melanoma and gastrointestinal stromal tumor. Multiple alternatively spliced transcript variants encoding different isoforms have been identified. [provided by RefSeq, Aug 2011] (NCBI Entrez Gene Database, 2115)

Genes (23):
AR, ATR, CIC, COP1, DNPH1, ERBB2, ERG, ETV1, ETV4, ETV5, FLI1, JUN, KCTD10, KIT, MAPK14, MAPKAPK2, POMC, PTEN, SNAI2, TBX19, TERT, TP53, YWHAQ
